G. gallus
Gallus gallus, miEAA, MirGeneDB node family precursor

microRNAs (29):
- gga-mir-1774
- gga-mir-12265
- gga-mir-1668
- gga-mir-12246
- gga-mir-1596
- gga-mir-1728
- gga-mir-1685
- gga-mir-12277
- gga-mir-1555
- gga-mir-1751
- gga-mir-1550
- gga-mir-1651
- gga-mir-1560
- gga-mir-1618
- gga-mir-1736
- gga-mir-7441
- gga-mir-1806
- gga-mir-1553
- gga-mir-1731
- gga-mir-10585
- gga-mir-1591
- gga-mir-1452
- gga-mir-1669
- gga-mir-1601
- gga-mir-1551
- gga-mir-7462
- gga-mir-1689
- gga-mir-1663
- gga-mir-12223
